# trans-synaptic signaling by trans-synaptic complex

Organism: Rattus norvegicus
Source: Gene Ontology annotations
Aspect: biological process
Evidence codes: ISO sequence orthology

Cell-cell signaling between presynapse and postsynapse mediated by a trans-synaptic protein complex.

Genes annotated directly (3):
- Il1rap (interleukin 1 receptor accessory protein): involved in, ISO
- Il1rapl1 (interleukin 1 receptor accessory protein-like 1): involved in, ISO
- Ptprd (protein tyrosine phosphatase, receptor type, D): involved in, ISO

Further genes annotated to more specific terms (12):
- Cadm1 (cell adhesion molecule 1)
- Cbln1 (cerebellin 1 precursor)
- Cbln2 (cerebellin 2 precursor)
- Dag1 (dystroglycan 1)
- Efnb3 (ephrin B3)
- Farp1 (FERM, ARH/RhoGEF and pleckstrin domain protein 1)
- Grid1 (glutamate ionotropic receptor delta type subunit 1)
- Grid2 (glutamate ionotropic receptor delta type subunit 2)
- Nptn (neuroplastin)
- Nrxn1 (neurexin 1)
- Nrxn3 (neurexin 3)
- Tenm2 (teneurin transmembrane protein 2)

Identifier: GO:0099545
Parent terms: is a trans-synaptic signaling
Child terms with annotated genes: retrograde trans-synaptic signaling by trans-synaptic protein complex (4); trans-synaptic signaling by trans-synaptic complex, modulating synaptic transmission (8)
